Gene set: malar anomaly
Species: Homo sapiens
Database: Harmonizome dataset HPO Gene-Disease Associations
Description: An anomaly of frontal process of maxilla. (Human Phenotype Ontology, HP_0012369)
Link: http://compbio.charite.de/hpoweb/showterm?id=HP:0012369
Set type: phenotype
Association: gene-phenotype associations by mapping disease genes to disease phenotypes
Measurement: association by data aggregation

Genes (191):
ZBTB20, PEPD, ARID1B, MBD5, BUB1B, SLC26A2, CANT1, FGFR2, GORAB, RMRP, PEX16, HBA2, PEX7, FIG4, PIGV, PAX3, COL9A1, SNRPN, PEX2, TCF12, SMOC1, TFAP2A, RAB3GAP1, CCBE1, SOST,
DDR2, OCA2, COL1A1, NF1, POLR1D, COL11A1, FAM111A, POMGNT1, GATA1, B3GALT6, COL9A3, EHMT1, POLR1C, NFIX, PIK3R1, CTSK, FNBP4, ACSL4, FLNB, COL3A1, CUL7, EFTUD2, DHODH, COX7B, BMP4,
AMMECR1, FGFR1, PEX26, UBE2A, FAT4, CHD7, COL11A2, BANF1, GSC, PRKAR1A, PDE4D, SLC35D1, TBX1, PEX3, LRPPRC, GUSB, KIF22, SEC23A, FAM20C, HBA1, ATP6V0A2, A2ML1, LRP2, POR, PRDM16,
CTDP1, FBN1, LMNA, LARP7, PYCR1, KAT6B, RUNX2, BRAF, TBX2, SHH, ESCO2, CCDC8, SF3B4, ERF, RAB3GAP2, SATB2, GLI2, ROR2, POLE, NBN, RBM8A, PEX1, SETBP1, HDAC4, FLII,
SMAD4, SLC6A8, TMEM237, PEX11B, GPC6, POU1F1, LIFR, KCNE5, TMCO1, SIX3, ZBTB24, TMEM165, PEX14, PLOD3, NRAS, PITX2, PEX10, PEX19, COL1A2, ATP10A, TGFBR1, UBE3A, CILK1, HBB, FOXC1,
PEX12, TFAP2B, TRIP11, TGFBR2, SERPINH1, ABCD3, TCOF1, HSPG2, SHANK3, MGP, MECP2, KCNJ2, SCARF2, KRAS, WNT5A, MAN1B1, HCCS, PEX5, DLX3, FLNA, AGL, NECTIN1, DCHS1, ATRX, RAB40AL,
TWIST1, RAF1, SEMA3E, SOS1, TBX4, COL2A1, USB1, SH2B1, PQBP1, TP63, TBX22, LBR, COL9A2, BLM, AMER1, OBSL1, RAI1, SP7, SIX6, ACAN, GABRD, EBP, PEX13, NSDHL, CYFIP1,
LTBP4, COL18A1, PTH1R, MYH3, PEX6, FGFR3, RAB23, ANTXR1, KCNAB2, DNMT3B, PTPN11, SOX9, MAN2B1, RIT1, SKI, PIGA
